voltage-gated calcium channel activity involved in bundle of His cell action potential
Homo sapiens, Gene Ontology annotations

Enables the transmembrane transfer of a calcium ion by a voltage-gated channel across the plasma membrane of a bundle of His cardiac muscle cell that contributes to the depolarization phase of an action potential. A voltage-gated channel is a channel whose open state is dependent on the voltage across the membrane in which it is embedded.

Identifier: GO:0086057
Synonyms: voltage-gated calcium channel activity involved in bundle of His cardiac muscle cell action potential
Parent terms: is a voltage-gated calcium channel activity involved in cardiac muscle cell action potential
Aspect: molecular function
Evidence codes: IMP mutant phenotype

Genes annotated directly (1):
- CACNA2D1 (calcium voltage-gated channel auxiliary subunit alpha2delta 1): contributes to, IMP PMID:21383000
